Curated Gene Ontology annotations of one organism
Evidence codes: EXP inferred from experiment

DNA (cytosine-5-)-methyltransferase activity (molecular function, GO:0003886)
- bepIM (Type II methyltransferase M.BepI): enables, EXP PMID:2784204

Organism: Brevibacterium epidermidis
